Organism: Aspergillus nidulans FGSC A4
Source: Gene Ontology annotations
Aspect: cellular component
Evidence codes: IDA direct assay; IEA electronic annotation

Genes annotated directly (1):
- ANIA_03729: part of, IDA PMID:8755864; IEA

GO term: 1,3-beta-D-glucan synthase complex
A protein complex that catalyzes the transfer of a glucose group from UDP-glucose to a (1->3)-beta-D-glucan chain.
Identifier: GO:0000148
Synonyms: (1->3)-beta-glucan synthase complex; 1,3-beta-glucan synthase complex
Parent terms: is a transferase complex
